Organism: Homo sapiens
Source: Harmonizome dataset HMDB Metabolites of Enzymes
Set type: metabolite
Association: protein-metabolite associations by manual literature curation
Measurement: association by literature curation

Genes (34):
- DGAT1 (diacylglycerol O-acyltransferase 1)
- CPT1A (carnitine palmitoyltransferase 1A)
- PNPLA4 (patatin like domain 4, phospholipase and triacylglycerol lipase)
- SLC27A1 (solute carrier family 27 member 1)
- APOA4 (apolipoprotein A4)
- MOGAT3 (monoacylglycerol O-acyltransferase 3)
- CPT2 (carnitine palmitoyltransferase 2)
- CPT1B (carnitine palmitoyltransferase 1B)
- PLB1 (phospholipase B1)
- LIPG (lipase G, endothelial type)
- APOA1 (apolipoprotein A1)
- DGAT2 (diacylglycerol O-acyltransferase 2)
- APOA5 (apolipoprotein A5)
- CETP (cholesteryl ester transfer protein)
- LIPC (lipase C, hepatic type)
- MOGAT2 (monoacylglycerol O-acyltransferase 2)
- PNPLA3 (patatin like domain 3, 1-acylglycerol-3-phosphate O-acyltransferase)
- MGLL (monoglyceride lipase)
- APOC3 (apolipoprotein C3)
- MTTP (microsomal triglyceride transfer protein)
- APOB (apolipoprotein B)
- APOE (apolipoprotein E)
- CES1 (carboxylesterase 1)
- PNLIPRP1 (pancreatic lipase related protein 1)
- LPL (lipoprotein lipase)
- PNLIPRP2 (pancreatic lipase related protein 2 (gene/pseudogene))
- LIPE (lipase E, hormone sensitive type)
- P4HB (prolyl 4-hydroxylase subunit beta)
- CD36 (CD36 molecule (CD36 blood group))
- LIPF (lipase F, gastric type)
- PNLIP (pancreatic lipase)
- LIPA (lipase A, lysosomal acid type)
- MOGAT1 (monoacylglycerol O-acyltransferase 1)
- CEL (carboxyl ester lipase)

Gene set: TG(20:2n6/18:3(9Z,12Z,15Z)/18:4(6Z,9Z,12Z,15Z))
Link: http://www.hmdb.ca/metabolites/HMDB53570
